Set: PMC5503627-oncotarget-08-39497-s003.xlsx-hyper In shUHRF1 KD-Unnamed 7 AR
Species: Homo sapiens
Database: Enrichr library Rummagene transcription factors
Study: PMC5503627
Set type: gene sets mined from supplementary tables of open-access papers
Resource: https://rummagene.com/

Genes (324):
FRYL, DUSP5, NUS1, TICRR, PAXBP1, PCDH10, NPPB, GABRA5, TUFT1, MOB4, ASTN2, AFF2, CPLX2, FAM90A7, ROCK2, NF1, KIAA0319, ARL6IP6, MEX3B, ZNF880, POLI, YTHDC2, RSU1, FCN1, VAC14,
CCDC39, CHMP2B, ADAM17, CHSY3, SCGN, CRACD, BRMS1L, CTH, CLDN25, SLC30A7, DNAI3, NCOR1, CDC14B, NCOA1, FAM90A19, FSHR, KIF4A, GTF2H2C_2, RBFOX2, NUDT7, BIVM, PLIN2, ATXN7L1, PAQR5, SAMD12,
ICA1L, CTSO, SDK2, RIDA, CDC14C, NAA40, FAM90A2P, CORO2B, OSBPL11, GIGYF2, RTL4, FANCC, NRIP1, METTL4, RNMT, FAM90A15, FSTL4, OR10G4, COMMD1, MRPL37, GTF2H2C, LRRC37A2, KIAA0825, JADE2, ATP2C1,
FAM90A18, GRIK4, MRPL22, FAM90A17, SEPHS1, MOB1B, FAM90A26, GRIK2, SUSD2, TDRD7, GRSF1, MAF, FAM13B, SERGEF, CDAN1, PSMF1, PRRX1, RPS27A, SREBF2, MIDEAS, TCAIM, DERA, BARD1, FCN2, MAML3,
TARS2, DEPDC1B, APTX, LRRC37B, FAM90A5, AKNA, MYB, CST8, SKP1, CRTAC1, SENP8, FAM90A10, MIPOL1, TBC1D9B, CEP112, OXNAD1, PBRM1, ORMDL1, THY1, CLMN, ALPP, PTPN12, FAM124B, KHDRBS3, AAMDC,
BLTP3A, RPS6KC1, TRIP12, KRTAP19-1, LRRTM2, IL10, LDHAL6B, VSTM5, PRPF40A, HSD17B13, LRRC37A, GNAI1, FNDC9, HEATR5B, SLC35D3, OR10G7, EML6, MED13, EFNA5, KLHL6, DPY19L4, ODF1, MDM2, SYK, JAK2,
RASL11B, DNAJC19, RPS6KA5, KIF2A, IFI44, ARHGAP15, CBLB, SLC38A9, SAA2, ESD, GFI1, GTF2H2, ROBO1, TIAM2, MYBL1, TMEM37, FAM90A14, CECR2, MGST1, SLC7A2, HBP1, KCNAB1, SNRPB, ALPG, KDELR1,
SLC26A4, TMEM59, DPT, GSG1L, WEE1, STK33, SNTB2, DOK6, PELI2, KIF24, EDC3, FMNL2, METTL16, KLF12, ZDHHC9, TRIM32, AKAP6, NAT8, E2F3, TP53BP1, ZNF608, FAM90A24, FAM90A1, MARCHF8, ATP8A1,
SMYD3, SEC16B, LRRC37A3, ADTRP, GPHN, SOX4, TESK2, PPID, GOT2, CNRIP1, PTPRG, SASH1, FAM90A27P, RALBP1, SAA1, PRKCE, KLF9, CYP51A1, CNTN5, ATL2, CNMD, FOXC1, OSBPL1A, WASHC2A, MGAT5,
SP3, FASTKD1, SFRP2, AKAP9, PPP1R16B, BATF3, INSL6, MSMP, UNC5C, SCML4, VPS13B, DPYSL5, AJAP1, ZRANB1, PLPP5, ATP5F1C, RALY, PCCA, HELLS, ABRAXAS2, FAM90A13, FAM90A16, TMEM178B, GOPC, SLC31A2,
DENND1B, LDHAL6A, SRXN1, NPHS2, FAM90A8, GPAM, FAM90A9, FAM90A20, MAX, PDLIM1, KLRD1, SEC22A, CDNF, CLCC1, ZNF318, ATL1, RADIL, KIF4B, MNAT1, DUSP22, MCTP1, LCORL, CHN1, KCNH5, SMAD2,
PTCHD1, KAZN, MKLN1, NUDT2, TRPC4AP, FAM90A12, CPA3, EPHA3, FSTL1, NAT8B, RANBP2, MAP1LC3A, FA2H, TFDP2, RD3L, RAB31, STRIP2, BTG2, MEX3C, ADGRA3, TNFAIP8, BMPER, ARHGAP24, ALPI, FOXJ3,
TM2D1, CSNK1G3, OR10G8, KIF27, PGPEP1L, WASHC2C, CACNB2, SMG1, MYOC, ECHDC1, OR10G9, COQ2, RNF44, TRPM7, PSD2, SIK3, RORA, FAM90A22, MED19, CAB39L, ABCE1, ACTR10, FAM90A23, MCTP2
